# purine-specific mismatch base pair DNA N-glycosylase activity

Organism: Dictyostelium discoideum
Source: Gene Ontology annotations
Aspect: molecular function
Evidence codes: IBA biological aspect of ancestor; IEA electronic annotation

Catalysis of the removal of purines present in mismatches, especially opposite oxidized purines, by cleaving the N-C1' glycosidic bond between the target damaged DNA base and the deoxyribose sugar. The reaction releases a free base and leaves an apurinic (AP) site.

Genes annotated directly (1):
- MYH (A/G-specific adenine DNA glycosylase): enables, IEA; IBA

Identifier: GO:0000701
Parent terms: is a mismatch base pair DNA N-glycosylase activity
